# PD225882

Organism: Homo sapiens
Source: Probes & Drugs

Targets (11):
- ALDH1A1 (aldehyde dehydrogenase 1 family member A1): biochemical pActivity 5.3
- AMPC: biochemical pActivity 4.55
- GAA (alpha glucosidase): biochemical pActivity 4.3
- GLI1 (GLI family zinc finger 1): biochemical pActivity 5.65
- HTT (huntingtin): biochemical pActivity 4.95
- LMNA (lamin A/C): biochemical pActivity 7.4
- MAPK1 (mitogen-activated protein kinase 1): biochemical pActivity 4.6
- NR2F2 (nuclear receptor subfamily 2 group F member 2): cellular pActivity 5.1
- POLB (DNA polymerase beta): biochemical pActivity 4.05
- RORC (RAR related orphan receptor C): biochemical pActivity 4.55
- TSHR (thyroid stimulating hormone receptor): biochemical pActivity 5.1
